# 7SK snRNA binding (GO:0097322)

Organism: Homo sapiens
Source: miEAA, GO Annotations indirect mature

microRNAs (281):
hsa-miR-302d-5p, hsa-miR-203a-3p, hsa-miR-362-5p, hsa-miR-423-3p, hsa-miR-6509-5p, hsa-miR-2467-3p, hsa-miR-151b, hsa-miR-7110-3p, hsa-miR-198, hsa-miR-216b-5p, hsa-miR-6748-3p, hsa-miR-3646, hsa-miR-6871-3p, hsa-miR-548av-3p, hsa-miR-3611, hsa-miR-3668, hsa-miR-557, hsa-miR-1825, hsa-miR-4667-3p, hsa-miR-4642, hsa-miR-548ah-3p, hsa-miR-7162-3p, hsa-miR-340-3p, hsa-miR-7-5p, hsa-miR-6736-3p,
hsa-miR-495-3p, hsa-miR-6884-3p, hsa-miR-17-3p, hsa-let-7b-5p, hsa-miR-98-5p, hsa-miR-3190-5p, hsa-miR-5699-3p, hsa-miR-103a-3p, hsa-miR-5703, hsa-let-7i-5p, hsa-miR-19b-3p, hsa-miR-3185, hsa-miR-22-5p, hsa-miR-802, hsa-miR-20a-5p, hsa-miR-4762-5p, hsa-let-7f-5p, hsa-miR-1343-3p, hsa-miR-548ao-5p, hsa-miR-6086, hsa-miR-6778-3p, hsa-miR-1304-3p, hsa-miR-4772-3p, hsa-miR-585-5p, hsa-miR-4699-5p,
hsa-miR-500a-3p, hsa-miR-29a-3p, hsa-miR-4326, hsa-miR-6719-3p, hsa-miR-1297, hsa-miR-27b-3p, hsa-miR-3622b-3p, hsa-miR-5682, hsa-let-7e-5p, hsa-miR-548aq-3p, hsa-miR-6514-5p, hsa-miR-607, hsa-miR-3926, hsa-miR-199b-5p, hsa-miR-26a-5p, hsa-miR-19a-5p, hsa-miR-4282, hsa-miR-455-3p, hsa-miR-7846-3p, hsa-miR-1250-3p, hsa-miR-383-5p, hsa-miR-5680, hsa-miR-8076, hsa-miR-7-1-3p, hsa-miR-5590-3p,
hsa-miR-1304-5p, hsa-miR-519d-5p, hsa-miR-6827-3p, hsa-miR-216a-3p, hsa-miR-4668-3p, hsa-miR-548ae-3p, hsa-miR-34a-5p, hsa-miR-371b-3p, hsa-miR-5093, hsa-miR-497-5p, hsa-miR-3680-3p, hsa-miR-7-2-3p, hsa-miR-6804-3p, hsa-miR-6787-3p, hsa-miR-1827, hsa-miR-320e, hsa-miR-6848-3p, hsa-miR-19b-2-5p, hsa-miR-548am-3p, hsa-miR-2681-5p, hsa-miR-6516-5p, hsa-miR-8080, hsa-miR-877-5p, hsa-miR-3189-3p, hsa-miR-3650,
hsa-miR-5583-3p, hsa-miR-3622a-3p, hsa-miR-6884-5p, hsa-miR-4682, hsa-miR-5585-5p, hsa-miR-3188, hsa-miR-8060, hsa-miR-424-5p, hsa-miR-515-5p, hsa-miR-671-5p, hsa-miR-151a-5p, hsa-miR-302b-5p, hsa-miR-6765-5p, hsa-miR-548j-3p, hsa-miR-6895-3p, hsa-miR-29c-3p, hsa-miR-222-3p, hsa-miR-4280, hsa-miR-107, hsa-miR-6716-5p, hsa-miR-6843-3p, hsa-miR-4697-3p, hsa-miR-3671, hsa-miR-1266-3p, hsa-miR-199a-5p,
hsa-miR-142-5p, hsa-miR-4516, hsa-miR-4802-5p, hsa-miR-507, hsa-miR-6756-5p, hsa-miR-539-5p, hsa-miR-6765-3p, hsa-miR-142-3p, hsa-miR-562, hsa-miR-191-5p, hsa-miR-548at-5p, hsa-miR-6818-5p, hsa-miR-335-5p, hsa-miR-3660, hsa-miR-4524b-5p, hsa-miR-484, hsa-miR-29b-3p, hsa-miR-6730-3p, hsa-miR-19a-3p, hsa-miR-4421, hsa-miR-4526, hsa-miR-6073, hsa-miR-6873-3p, hsa-miR-5000-5p, hsa-miR-485-5p,
hsa-miR-4290, hsa-let-7c-5p, hsa-miR-6800-5p, hsa-miR-19b-1-5p, hsa-miR-15b-5p, hsa-miR-503-5p, hsa-miR-31-5p, hsa-miR-4691-3p, hsa-miR-1245b-3p, hsa-miR-15a-5p, hsa-miR-526b-5p, hsa-miR-4802-3p, hsa-miR-550b-3p, hsa-miR-4790-3p, hsa-miR-5688, hsa-miR-6802-5p, hsa-miR-324-3p, hsa-miR-4786-5p, hsa-miR-223-3p, hsa-miR-6838-5p, hsa-miR-580-5p, hsa-miR-377-5p, hsa-miR-331-3p, hsa-miR-155-5p, hsa-miR-3163,
hsa-miR-2116-5p, hsa-miR-16-5p, hsa-miR-877-3p, hsa-miR-1252-3p, hsa-miR-212-5p, hsa-miR-660-3p, hsa-miR-649, hsa-miR-548c-3p, hsa-miR-200c-3p, hsa-miR-4650-3p, hsa-miR-4469, hsa-miR-3663-5p, hsa-miR-4685-3p, hsa-miR-646, hsa-miR-153-5p, hsa-miR-4287, hsa-miR-519e-5p, hsa-miR-3925-3p, hsa-miR-561-3p, hsa-miR-548e-3p, hsa-miR-4531, hsa-miR-26b-5p, hsa-miR-548s, hsa-miR-6840-3p, hsa-miR-193b-3p,
hsa-miR-181b-5p, hsa-miR-6817-3p, hsa-miR-548ar-3p, hsa-miR-4524a-5p, hsa-miR-17-5p, hsa-miR-186-5p, hsa-miR-1-3p, hsa-miR-8073, hsa-miR-4500, hsa-miR-3128, hsa-miR-4784, hsa-miR-3622b-5p, hsa-miR-4502, hsa-miR-6077, hsa-miR-3674, hsa-miR-196b-5p, hsa-miR-128-3p, hsa-miR-200b-3p, hsa-miR-22-3p, hsa-miR-3681-3p, hsa-miR-6831-5p, hsa-miR-4458, hsa-miR-204-5p, hsa-miR-3927-3p, hsa-miR-423-5p,
hsa-miR-7113-3p, hsa-miR-429, hsa-miR-3613-3p, hsa-miR-3908, hsa-miR-5694, hsa-miR-6867-3p, hsa-miR-195-5p, hsa-miR-658, hsa-let-7d-5p, hsa-miR-548a-3p, hsa-miR-16-2-3p, hsa-miR-544b, hsa-miR-874-3p, hsa-miR-340-5p, hsa-miR-6766-5p, hsa-miR-4772-5p, hsa-miR-6890-3p, hsa-miR-548ax, hsa-miR-125b-5p, hsa-miR-7852-3p, hsa-miR-6867-5p, hsa-miR-4272, hsa-miR-3150b-3p, hsa-miR-548x-3p, hsa-miR-500b-5p,
hsa-miR-6849-3p, hsa-miR-8065, hsa-miR-500a-5p, hsa-miR-4677-5p, hsa-miR-221-5p, hsa-miR-27a-3p, hsa-miR-6783-3p, hsa-miR-5692a, hsa-miR-548f-3p, hsa-miR-196a-5p, hsa-miR-4434, hsa-let-7g-5p, hsa-miR-1281, hsa-miR-450b-5p, hsa-miR-548aj-3p, hsa-miR-5697, hsa-miR-3975, hsa-miR-95-5p, hsa-miR-195-3p, hsa-miR-100-5p, hsa-miR-6809-5p, hsa-miR-2467-5p, hsa-miR-4465, hsa-miR-4695-3p, hsa-miR-3157-5p,
hsa-miR-92a-3p, hsa-miR-4485-5p, hsa-let-7a-5p, hsa-miR-548az-3p, hsa-miR-5695, hsa-miR-6807-5p
